Gene list: nbaf complex
Species: Homo sapiens
Database: Harmonizome dataset GO Cellular Component Annotations 2015
Description: A SWI/SNF-type complex that is found in post-mitotic neurons, and in human contains actin and proteins encoded by the ARID1A/BAF250A or ARID1B/BAF250B, SMARCD1/BAF60A, SMARCD3/BAF60C, SMARCA2/BRM/BAF190B, SMARCA4/BRG1/BAF190A, SMARCB1/BAF47, SMARCC1/BAF155, SMARCE1/BAF57, SMARCC2/BAF170, DPF1/BAF45B, DPF3/BAF45C, ACTL6B/BAF53B genes. The nBAF complex along with CREST plays a role regulating the activity of genes essential for dendrite growth. (Gene Ontology, GO_0071565)
Link: http://amigo.geneontology.org/amigo/term/GO:0071565
Set type: cellular component

Genes (14):
ACTL6B ARID1A ARID1B DPF1 DPF3 SMARCA2 SMARCA4 SMARCB1 SMARCC1 SMARCC2 SMARCD1 SMARCD3 SMARCE1 SS18L1
